Organism: Candida albicans SC5314
Source: Gene Ontology annotations
Aspect: biological process
Evidence codes: IBA biological aspect of ancestor

Genes annotated directly: involved in, IBA (4):
TCB1, TCB3, OSH3, CAALFM_C504050WA

GO term: ER to Golgi ceramide transport
The directed movement of a ceramide from the endoplasmic reticulum (ER) to the Golgi. Ceramides are a class of lipid composed of sphingosine linked to a fatty acid.
Identifier: GO:0035621
Synonyms: endoplasmic reticulum to Golgi ceramide transport; ER to Golgi ceramide translocation; non-vesicular ceramide trafficking
Parent terms: is a intracellular lipid transport; is a ceramide transport
